germinal center B cell differentiation
Bos taurus, Gene Ontology annotations

The process in which a B cell in the spleen acquires the specialized features of a germinal center B cell. Germinal center B cells are rapidly cycling B cells which have downregulated IgD expression and exhibit high levels of binding by peanut agglutinin (PNA).

Identifier: GO:0002314
Synonyms: germinal center B lymphocyte differentiation; germinal center B-cell differentiation; germinal center B-lymphocyte differentiation
Parent terms: is a mature B cell differentiation involved in immune response
Aspect: biological process
Evidence codes: IEA electronic annotation; ISS sequence or structural similarity

Genes annotated directly (4):
- IL21 (interleukin 21): involved in, IEA; ISS
- IRF8 (interferon regulatory factor 8): involved in, IEA
- PHF14 (PHD finger protein 14): involved in, IEA
- POU2AF1 (POU class 2 homeobox associating factor 1): involved in, IEA; ISS
